Organism: Homo sapiens
Source: Enrichr library ARCHS4 TFs Coexp
Set type: genes whose expression correlates most with the named gene across public RNA-seq samples
Resource: http://amp.pharm.mssm.edu/archs4

Genes (299):
ABCA17P, ABCB9, AC007040.11, AC010287.1, AC012454.4, AC073065.3, AC110926.4, AC141586.5, AC156455.2, ACOT11, ACTG1P9, ACTR3C, ADAMTS4, ADAMTSL3, ADGRD2, ADGRF1, AGO3, AKAP9, AKR1B15, AL049794.1, AL353898.1, ALG11, AMD1P4, ANKRD36B, AP006285.1,
AP006285.2, AP1S3, AP4S1, ARL17B, ASB18, ASB3, ASTN2, ATP1A4, ATP6V0A2, ATP9B, BCAS4, BCL2L14, BCL2L15, BLOC1S6, C12orf60, C12orf76, C1orf167, C2CD3, C2orf81, C2orf92, C4orf36, C5AR2, C6orf141, CA5A, CATIP,
CATSPERG, CCDC122, CCDC125, CCDC30, CCDC38, CCDC66, CDC42SE2, CEACAM22P, CFAP69, CFAP74, CFAP92, CFAP97D1, CHAF1B, CHST12, CLN3, CLN5, CNKSR3, CRYBB2P1, CSPG4P12, CTC-281F24.3, CTC-539A10.7, CTD-2026D20.3, CTD-2521M24.4, CYB5R5, CYSLTR1,
DAPK2, DDHD1, DHODH, DISP2, DMAC2L, DUSP28, DYNC2LI1, EFCAB11, EFCAB12, EXOSC6, F2RL3, FAAP24, FAM221A, FAM227A, FAM228B, FAM241A, FAM47E, FBXW12, FRK, FSIP2, FTO, GALR1, GEMIN6, GK5, GTF2IP7,
GTF2IRD2, GUSBP3, GYG2P1, HCAR1, HELB, HERC2P5, HERC2P8, HINFP, HMGB1P8, HTN1, HTRA4, HYCC2, HYKK, HYPK, INSL6, INTS6, INTU, IZUMO2, KB-1980E6.2, KCNG4, KCNV1, KIAA1328, KIF6, KIR3DX1, LA16C-431H6.6,
LHFPL5, LINC03042, LYPD5, MAPKAPK5, MDM4, METTL2B, MILR1, MIPOL1, MKRN9P, MMS22L, MORC4, MORN3, MPLKIP, MPV17L, MSH5, MTO1, MTRFR, MYCBPAP, NDUFAF6, NDUFV3, NEDD4, NPAP1, NPFFR1, NPHP3, NUGGC,
ODF2L, OPHN1, OR4A14P, OR7D2, ORC4, P2RX5-TAX1BP3, PCBD2, PCDHA4, PCDHA9, PCDHB1, PCDHB13, PCDHGA6, PCM1, PCSK7, PDCD6IPP2, PDE4C, PGBD4, PKD1L2, POLR2J3, POU5F2, PPP5D1P, PRR19, PRSS27, PRSS40A, QPCTL,
RAD51D, RASEF, RGPD5, RNFT2, RP11-124L9.1, RP11-153M7.3, RP11-15G8.1, RP11-231P20.2, RP11-252A24.2, RP11-286N22.8, RP11-2I17.1, RP11-339B9.1, RP11-386I23.1, RP11-453N18.1, RP11-507M3.1, RP11-570L14.1, RP11-586D19.1, RP11-58E21.1, RP11-74M13.4, RP4-635E18.9, RP5-1000K24.2, RPAP2, RPL29P25, RPP14, RPS6P25,
S100PBP, SCAND2P, SFT2D2, SFXN2, SGK3, SH2D3A, SHISA9, SLC14A2, SLC19A4P, SLC25A45, SLC35E3, SLC52A1, SLC60A2, SLC9A4, SLFN12L, SPATA6L, SPDYE21, SPINK9, SPIRE2, SPRYD4, STAG3L2, STAG3L3, STK3, STRC, TCAF2,
TCAM1P, TCEANC2, TERB1, THAP6, TLCD2, TMEM105, TMEM116, TMEM192, TMEM212, TMEM213, TMEM236, TMEM68, TPTE2P2, TRIM13, TRIM52, TRIM73, TSLIG3C, TSSC2, USHBP1, VWA5B1, WDPCP, WDR73, WDR97, WFDC1, WHAMMP3,
WTIP, XKR9, YWHAQP5, ZBTB25, ZBTB35, ZBTB8B, ZDHHC15, ZDHHC24, ZNF101, ZNF141, ZNF169, ZNF26, ZNF264, ZNF280D, ZNF283, ZNF292, ZNF37A, ZNF37BP, ZNF383, ZNF396, ZNF431, ZNF442, ZNF445, ZNF471, ZNF506,
ZNF527, ZNF556, ZNF562, ZNF570, ZNF587, ZNF665, ZNF667, ZNF674, ZNF675, ZNF684, ZNF70, ZNF713, ZNF716, ZNF766, ZNF774, ZNF785, ZNF793, ZNF8, ZNF814, ZNF829, ZNF844, ZNF850, ZNF891, ZNF969P

Set: ZNF789 human tf ARCHS4 coexpression
